Inhibition of T cell receptor signaling by activated Csk
Homo sapiens, Enrichr library BioPlanet 2019

Set type: genes taking part in a curated pathway
Resource: https://tripod.nih.gov/bioplanet/

Genes (19):
ADCY1, CD247, CD3D, CD3E, CD3G, CD4, CREBBP, CSK, HLA-DRA, HLA-DRB1, LCK, PRKACB, PRKACG, PRKAR1A, PRKAR1B, PRKAR2A, PRKAR2B, PTPRC, ZAP70
